GO term: glial cell migration
Species: Gallus gallus
Database: Gene Ontology annotations
Description: The orderly movement of a glial cell, non-neuronal cells that provide support and nutrition, maintain homeostasis, form myelin, and participate in signal transmission in the nervous system.
Identifier: GO:0008347
Synonyms: glia cell migration
Parent terms: is a cell migration; part of gliogenesis
Child terms with annotated genes: telencephalon glial cell migration (8); astrocyte cell migration (1)
Aspect: biological process
Evidence codes: IEA electronic annotation; ISA sequence alignment; ISS sequence or structural similarity

Genes annotated directly (2):
- CD9 (CD9 molecule): involved in, IEA
- TGFB2 (transforming growth factor beta 2): involved in, ISS; IEA; ISA PMID:10401723

Further genes annotated to more specific terms (9):
- HEXB (hexosaminidase subunit beta)
- SUN1 (Sad1 and UNC84 domain containing 1)
- DAB2IP (DAB2 interacting protein)
- LAMB1 (laminin subunit beta 1)
- ZMIZ1 (zinc finger MIZ-type containing 1)
- SUN2 (Sad1 and UNC84 domain containing 2)
- ADGRG1 (adhesion G protein-coupled receptor G1)
- SRGAP2 (SLIT-ROBO Rho GTPase activating protein 2)
- RELN (reelin)
